PF-06273340
Homo sapiens, Probes & Drugs

Targets (8):
- FLT3 (fms related receptor tyrosine kinase 3): biochemical pActivity 7.28
- IRAK1 (interleukin 1 receptor associated kinase 1): biochemical pActivity 5.6
- MUSK (muscle associated receptor tyrosine kinase): biochemical pActivity 7.28
- NTRK1 (neurotrophic receptor tyrosine kinase 1): cellular pActivity 8.22
- NTRK2 (neurotrophic receptor tyrosine kinase 2): cellular pActivity 8.4
- NTRK3 (neurotrophic receptor tyrosine kinase 3): cellular pActivity 8.52
- PTGS1 (prostaglandin-endoperoxide synthase 1): biochemical pActivity 5.57
- SLC6A3 (solute carrier family 6 member 3): biochemical pActivity 5.28
